GO term: uropod
Species: Xenopus tropicalis
Database: Gene Ontology annotations
Description: A membrane projection with related cytoskeletal components at the trailing edge of a cell in the process of migrating or being activated, found on the opposite side of the cell from the leading edge or immunological synapse, respectively.
Identifier: GO:0001931
Synonyms: uropodium
Parent terms: is a plasma membrane bounded cell projection; part of cell trailing edge
Aspect: cellular component
Evidence codes: IEA electronic annotation

Genes annotated directly (3):
- pstpip1 (proline-serine-threonine phosphatase interacting protein 1): located in, IEA
- dnm1 (dynamin 1): located in, IEA
- dnm2 (dynamin 2): located in, IEA
